Phenotype: absent eye
Species: Xenopus tropicalis
Database: Xenbase phenotype annotations
Description: Absence of eye.
Identifier: XPO:0103275
Synonyms: missing eye

Genes whose perturbation gives this phenotype (12):
- acbd6 (acyl-CoA binding domain containing 6): CRISPR PMID:37951597
- atosa (atos homolog A): morpholino injection PMID:17112317
- bcor (BCL6 corepressor): morpholino injection PMID:17517692
- crx (cone-rod homeobox): morpholino injection PMID:25005894
- gsc (goosecoid homeobox): morpholino injection PMID:25005894
- hps6 (HPS6, biogenesis of lysosomal organelles complex 2 subunit 3): TALEN PMID:27595926
- lhx1 (LIM homeobox 1): morpholino injection PMID:25005894
- otx2 (orthodenticle homeobox 2): morpholino injection PMID:25005894
- rbl2 (retinoblastoma-like 2): morpholino injection PMID:17112317
- trabd2a (TraB domain containing 2A): morpholino injection PMID:22726442
- tyr (tyrosinase): CRISPR PMID:27219625
- wnt8a (Wnt family member 8A): mRNA injection PMID:22726442
